Hoxb1 (homeobox B1)
Mus musculus, ChIP-Atlas target genes

Method: ChIP-seq peaks within 1 kb of the transcription start site, averaged over public experiments; at most 1,000 genes are listed

Genes ranked by mean peak score (1000):
Asmt, Rps29, Oasl1, Pgk1, Npas4, Vmn2r4, Sspn, Sfi1, Naaa, Scrt1, Iqsec3, Rtbdn, Glra1, Npm2, Xkr7, Cacng2, Golga7b, Celsr3, Scn8a, Gprin1, Mtrnr2l7, Crebzf, Barhl1, Zfp978, Mtmr7,
Snx1, Snap25, Clcn4, H4c4, Ciao2a, Potefam3b, Hoxb1, Rab8b, Vstm2l, Eapp, Tmem267, Dux, Scg3, Zfp984, Exoc5, Ap5m1, H3c6, Fyco1, Potefam3a, Hoxb2, Zfp268, Cacng3, Hspa1a, Potefam3e, Unc80,
Prmt5, Hjurp, A730008H23Rik, Gtf3c6, Chrnb2, Dlgap3, Chgb, H4c12, Spata31e2, Tpp2, Syt14, Kbtbd7, Hspa1l, Kbtbd6, Dynlt2a2, Dynlt2a3, Ppp1r12b, Cyb5r4, Tsn, H4c3, Gm1096, Hoxb3, H4c9, Tcte3, Smarca5,
Slc35f4, Ermardl1, Wdhd1, Socs4, Lypd11, Hspa1b, Zfp982, Syt4, Oxa1l, Vwc2l, Setdb2, H3c7, Gm45935, Dcp1a, Cab39l, Slc18a1, Atp6v1b2, Ap3b2, Chd8, Nek4, Vamp4, Gtf2f2, Ap1g1, H4c8, H4c11,
Acin1, Spryd7, Saysd1, Ermardl2, Crtc1, Saraf, Nudt15, Oxsm, Ptpn4, 1700123O20Rik, Trim67, Ints9, Hmbox1, Got2, Haus4, Ermard, Sde2, Pigm, Mfsd8, Rdm1, H3c15, H3c14, Tinf2, Pibf1, Dis3,
Mphosph8, Ddx59, Cdadc1, Wapl, Parp2, Vcl, Rpgrip1l, Fto, Mak16, Zfp869, Chmp7, Dennd6a, Uggt2, Ints10, Zfp868, Pcca, Pdzph1, Ankrd28, Tox4, Rab2b, H4c14, Dynlt1b, Micu2, Atl3, Ggact,
Bicdl1, Mtmr9, H2bc12, H2ac12, Ubac2, Zfp1006, H1f4, Tatdn3, Sap18b, Sap18, Nsl1, Rab33b, H3c2, Uchl5, Ro60, Golm2, Capn7, D2hgdh, Pms1, Ormdl1, Ngdn, Tex14, Akain1, Mrps16, Armh4,
Ngly1, Gdap1, Wdfy2, Flvcr1, Rab3gap1, Zfp457, Tpr, Odr4, Clcn3, Styx, H2bc4, H2ac6, Ero1a, Adk, Selenok, Ndfip2, Asnsd1, Asdurf, Mpzl3, Vdac2, Ptprn, Zfp433, Trak2, Hpca, Gm32687,
Ing3, Zc3h13, Ncstn, Copa, Zfp985, Mgst3, Unc13a, Ift88, Tsga10, Ppp3cb, Ntsr2, Gls, Gemin4, Dbil5, Psmc6, Nucleolin, Pcmtd1, Zfp960, Cox20, Zfp119a, Ccnt2, Polr3d, Fbxo22, Rfesd, Mob4,
H2bc6, Cbr4, Asah1, Mrpl44, Tmem237, Atp6v1h, Atg16l1, Ppip5k2, Pabpn1, Nedd8, Gmpr2, Gin1, Cop1, Xkr6, Cacybp, Desi2, Celf6, Lrit2, Gm3752, Sdha, H2bc22, H2ac22, Ccdc127, Utp14b, Urgcp,
Ints6, Acsl3, Msra, Eef1a1, Phaf1, Zfp638, Pigc, 4930558K02Rik, Zfp882, H4f16, Stk17b, Actr3, Zfp980, Svop, Nup58, Naa30, Zfp119b, Rpl15, Nkiras1, Zc3h18, Prdx1, Septin2, Hdlbp, H2bc18, Gm38396,
Zfp959, Fgd4, Psme3, Gnpnat1, Dtd2, Rpp14, Htd2, Txnl4b, Dhx38, Caprin2, Madd, H3c11, Rap2a, Rundc3a, Nuf2, Mfap2, Rrm2b, Rcbtb1, Kcnk12, H3c10, Tmem87a, Ganc, Sdhc, Mpz, Obi1,
Dhx32, Mrpl30, Mitd1, H3c8, Actl6b, Kansl1, H2bc14, Ints13, Fgfr1op2, Coa6, Heatr3, Epb41l5, Abi2, Scoc, Phlpp2, Bbs2, Sugp2, Palb2, Dctn5, Armc6, Dhodh, Cacna1b, Zdhhc20, Dad1, Abhd4,
Amer3, Tmem70, Klhl20, Gja10, Gabpb2, Cr1l, Ubap2, Gmfb, Cep170, Tpt1, Ndrg3, Xpo4, Resp18, Skap2, Ddhd2, Matcap2, Diaph3, Atic, Arl6ip1, Tasor, Pde12, Mgat4a, Lsm1, Bag4, Arid5a,
Trmt1l, Swt1, Ptdss1, Mterf3, H3c3, Vwa8, Hspa5, H1f2, Gins4, Eef1akmt1, Ndufb3, Gpr158, Hycc2, Akap11, Ist1, Erlin2, Disp2, Bicd1, Osgep, Micu3, Marchf4, Gorab, Apex1, Syndig1l, Poldip3,
Gucy2g, Ebpl, Calr, AU041133, Wasf1, Gnl2, Cdc73, Cdc40, Xkr4, Snupn, Ints7, Dtl, Ap3m1, Pip4p1, Tsc22d1, Rhbdd1, Nop58, H2ac19, H2ac18, Gpn3, Gar1, Fam216a, Atp6v0d1, Rab3a, Clk1,
Alyref2, Adss, Zbtb41, Dstyk, Arf4, Tfb2m, Nabp1, Kmt5b, Cnst, Zbtb37, Xrcc5, Pou2f1, Mmaa, Slmap, Tmem181a, Psph, Cct6a, Sf3b1, Cep20, Arl9, Ap1m1, Sgo2a, Hcn3, Golga1, Anapc10,
Abce1, Spcs1, Glt8d1, Sanbr, Tut7, Kifap3, Cc2d1a, Brme1, Zfp963, Ugt1a1, Tex30, Paip1, Mrpl17, Coq8a, Wdr53, Mettl18, H2bc7, H2ac7, Fbxo45, BC055324, Pspc1, Ndufaf5, Mrpl15, Glg1, Farp2,
Fam149b, Esf1, Erich1, Ecd, Ccdc150, Zscan18, Zfp493, Zfp281, Vgf, Sorbs2, Phkb, Oprm1, Nufip1, Mfsd1, Itfg1, H4c18, H2bc13, H2ac13, Gpalpp1, Atf6, Ahctf1, Tmem270, Tmem260, Sass6, Hacl1,
Btd, Tsnaxip1, Ranbp10, Fnta, Ddx18, Cpap, Chlsn, Tmem230, Chga, Ulk2, H3c13, Gins3, Vps4b, Vps35, Orc6, Mettl17, Vcpip1, Polr3b, Nars2, Gpr6, Pskh1, Dsel, Chek1, H2ac4, Get1,
Dhrs4, Wdr12, Mpc2, Lacc1, Ipo5, Eloc, Dcaf6, Xtbd1, Ccdc122, Carf, Tomt, Papss1, Naa16, Lamtor1, H4c1, H3c1, Gfod2, Erlin1, Agpat5, Ube2f, Ppp1r3e, Nek1, Dus2, Ddx28, Cyp20a1,
Cops8, Cfap20, Bcas2, Zrsr2-ps1, Zbtb21, Oxnad1, Opn3, Napepld, Dph3, Commd1, Stk25, Fdft1, Shld2, Rnase11, Prmt7, Osbp2, Glud1, Cfap97, Ptx3, Ermp1, Coq10b, Cdk11b, Appl1, Phf10, Mrps17,
Gorasp2, Adnp, Lactb2, Dock9, Cd46, Kcns2, H4c17, Fbll1, Skap1, Pdcd6, Galnt10, Angel2, Hspe1, Hspd1, H4c2, Rasal2, Nsfl1c, Hc, Cyb5r1, Spop, Relch, Pign, Dnpep, Zbtb6, Tspan14,
Elp1, Abitram, Stard9, Gm2832, Cnih4, Calm1, Letm2, Ghitm, Agfg1, Zfp81, Trpm3, Fank1, Atp7b, Alg11, Zfp873, Tbc1d14, Tango6, Ncoa4, Fzd3, Sox30, Sez6, Kdsr, Zfp930, Sdccag8, H2ac10,
Cryge, Wdr45b, Nefm, Cfap70, B3galnt2, Zbtb26, Ubxn4, Rabgap1, Npm1, Cthrc1, Creb1, Sumf2, Ska3, Mrpl57, Pcyt1a, Gabarapl2, Fermt2, Edem3, Calr3, 1700030K09Rik, Dctn6, Capn10, Wdr31, Washc4, Idh1,
Cdc50a, Tiprl, Tcea1, Rrs1, Rex2, Ywhag, Rptor, Ogdhl, Mapk1ip1l, H2bc1, H2ac1, Fam174b, Ddhd1, Trip4, Terf2, Nbeal1, Mga, Ago3, Acbd6, Snx14, Nol7, Dync1li2, Cnot10, Rbm48, Rabif,
Prkdc, Pex1, Mcm4, 3110040N11Rik, Uvssa, Rbm34, Cryl1, Bard1, Dnmt1, Ccser2, Rnase6, Pgbd5, Pde6d, Nudcd3, Mterf4, Cops7b, Uspl1, Gm2956, Ccdc92b, B4galt3, Zfp738, Tmem175, Susd4, Sec11a, Psmd6,
Gak, Bsn, Ankfy1, Trappc2b, Sf3b3, Ramac, Or10aa1, Gzmf, Fzd7, Ecrg4, Ctps1, Cspp1, Cops5, Cog4, Zfp825, Ppil3, Pard3, Nif3l1, Hnrnpa2b1, Cbx3, Ube2d3, Timm23, Tgfbrap1, Parg, Nip7,
Lhx3, Gm3411, Cog8, AI597479, Zfp975, Tmem184c, Tmco1, Spring1, Rnft2, Mllt10, Dnajc9, Cpne4, Synj1, Slc22a21, Morn2, Mmp24, Mapk8ip2, Krtap31-1, H2bc21, H2ac20, Flnb, Dhx57, Cipc, Zmym5, Zfp866,
Scrt2, Pop7, Eprs1, Eif2b3, Eed, Cog2, Tmem170, Suco, Serbp1, Cycs, Cartpt, Arl15, Rnf212b, Rnaseh2b, Ncapg, Erc1, Ube2j2, Smn1, Nrdc, Kctd12, Itm2b, Pgap2, Or2z8, Luc7l, Klhdc9,
Iqcb1, Ipp, Gm21083, Fam163b, Eaf2, Arih1, Zscan22, Rcor3, Otud4, Mcm6, Mars2, Hnrnpc, Ankrd13c, Alk, Alg8, Zfp600, Zfp595, Xkr5, Pnp, Or10k2, Nup85, Mrps22, Cisd2, Ccdc174, 1700025G04Rik,
Zfp979, Thrb, Supt16, Srek1, Krtap10-21, Vps37a, Sugp1, Sstr4, Phlpp1, Phactr4, Mau2, Lonp2, Htt, Cnot7, Cep78, Zfp426, Rtn3, Rrp15, Raly, Pnisr, Phf5a, Krtap31-2, H2bc24, H3c4, H2bc23,
H2ac24, H2ac23, Gne, Armc9, Aco2, Cep15, Txndc16, Slc4a7, Slc3a2, Nalcn, Gpr137c, Arhgef3, Ikzf5, Hsd17b7, Esd, Cldn10, Acadsb, Srrm4, Mapkbp1, Mapk8ip3, Ddx39a, Tuft1, Spindoc, Rpap2, Ppp4r3b,
Pcbp2, Ncapg2, Ints4, Insig2, Glmn, Eif3m, Ankrd37, Abhd18, Zfp991, Tnr, Tmbim4, Timm17a, Rcn2, Ogfod1, Nudt21, H4c6, Gm2237, Fdxacb1, Cfap68, Smc5, Cirbp, Aars1, Magoh, Fgf14, Clybl,
Xrcc6, Txndc11, Tmcc3, Spesp1, Sltm, Prcc, Pbrm1, Or10aa3, Mob1b, Ibtk, Desi1, Vps33a, Ube3c, Paip2, Oip5, Nusap1, Gm33933, Dusp11, Csrnp2, Zfp936, Zfp808, Siah1a, Piezo1, Med26, Ccdc126,
Shprh, Serinc1, Nme7, Dner, Blzf1, Zfp143, L3hypdh, Katnal1, Jkamp, Dusp23, Dnm3, Vmn1r1, Ubr4, Trim41, Scrn3, Nsmce4a, Impact, Dram2, Cox16, Cirsr, Cept1, Utp4, Usp37, Thumpd3, Slc39a3,
Rars2, Ptprn2, Orc3, Marchf11, Lmbrd1, Fam124a, Derpc, Cnot9, Chtf8, Champ1, AB010352, Vcpkmt, Rxfp3, Nop14, Mycbp2, Mtmr6, Lrp11, Jph1, Hibadh, Grk4, Gm3739, Fzd6, Focad, Etfdh, Dtd1,
Cpsf1, Cdip1, 4930579G24Rik, Sugt1, Stx18, Stag3, Nifk, Mtif2, Kras, Gpc2, Gigyf2, Dennd1b, Utp3, U2surp, Rab3gap2, Rab29, Ptgdr, Pnpla8, Pcf11, Or6s1, Mettl8, Frg1, Dcaf17, Atp6v1e1, 2310009B15Rik,
Zfp934, Slco4c1, Rtraf, Prorsd1, Ppp1r13b, Nsun4, Dixdc1, Cox18, Cdkl2, Top1, Tmem198, Tmem179, Thoc1, Tex10, Synpr, Rnf17, Psmb2, Ppp2r2a, Lig4, Lcmt2, Kctd18, Itgbl1, Inpp4a, Dnajc15, Dlgap1,
Chpf, Asxl3, Mapda, Sco1, Rgs7, Polr2a, Adprm, Wipi2, Rc3h1, Nme1, Niban1, Fem1b, Btnl2, Bcl10, Rpl9, Prnp, Prn, Prdm4, Ppm1a, Mrps31, Lias, Kcnt2, Hars2, Hars1, Chfr
